# regular astigmatism

Organism: Homo sapiens
Source: Harmonizome dataset DISEASES Text-mining Gene-Disease Association Evidence Scores
Set type: disease
Association: gene-disease associations from automated text-mining of biomedical literature
Measurement: association by text-mining

Genes (9):
- VSX1 (visual system homeobox 1)
- ASPH (aspartate beta-hydroxylase)
- MATK (megakaryocyte-associated tyrosine kinase)
- CYLD (CYLD lysine 63 deubiquitinase)
- FLNA (filamin A)
- ZEB1 (zinc finger E-box binding homeobox 1)
- DPT (dermatopontin)
- LCK (LCK proto-oncogene, Src family tyrosine kinase)
- CDKN2A (cyclin dependent kinase inhibitor 2A)
